gonad
Caenorhabditis elegans, WormEnrichr library Anatomy GeneRIF Predicted zscore

Set type: genes predicted for the term from their co-expression with genes already linked to it

Genes (200):
afd-1, ajm-1, ama-1, arid-1, ark-1, atg-9, attf-3, B0511.12, baz-2, bed-2, bet-1, bet-2, bltp-2, C06B8.7, C52B9.8, cam-1, cbp-1, ccr-4, cdh-4, cdh-9, ceh-44, chd-3, chd-7, chts-1, cip-2A,
citk-1, clec-78, cmtr-1, cnk-1, cnt-2, coh-1, crb-1, csk-1, daf-1, daf-2, ddr-2, dgn-1, dip-2, dlg-1, dlgr-1, dot-1.1, dpy-21, dpy-22, dpy-28, dys-1, ebax-1, efn-4, egl-27, emb-5, F07C6.4,
F14B4.1, F39C12.1, F46H5.4, F47G4.4, F52G3.1, F54B3.1, fnip-2, frl-1, gck-4, gei-4, gei-8, gex-2, glh-4, gpb-1, grdn-1, H05C05.1, hbl-1, hecd-1, hmp-1, hmr-1, hrpr-1, hrpu-1, jac-1, jmjd-2, K09F5.6,
K10C3.4, klp-20, lat-1, ldb-1, let-418, let-526, let-711, let-765, lgl-1, lin-13, lin-17, lin-36, lin-59, lin-66, lrk-1, lron-11, lrp-2, M03C11.3, mab-20, magi-1, mask-1, mbk-2, mcd-1, mel-11, mel-28,
mep-1, mig-38, miz-1, mrck-1, mtm-3, mtm-5, myrf-2, nab-1, nlr-1, npp-3, nsy-1, osg-1, pac-1, pbrm-1, phf-10, pis-1, plx-1, plx-2, pop-1, ppm-1.D, pqe-1, pqn-15, pqn-20, pqn-41, pqn-65,
pqn-80, pqn-87, prp-8, ptp-3, R04E5.8, rbc-1, rbc-2, rho-1, rig-4, rin-1, rpm-1, sam-10, sax-2, sax-3, sax-7, scc-2, sdc-3, sdn-1, sea-2, sec-16A.2, set-16, set-19, set-26, sma-1, sma-9,
smc-3, smk-1, snrp-200, sop-3, sor-1, spat-3, spc-1, src-1, ssl-1, sup-26, sup-37, sur-2, swsn-1, swsn-4, swsn-7, syd-2, syg-2, T09B4.5, T24B8.7, tam-1, ten-1, tftc-1, toca-1, tol-1, top-2,
tres-1, trr-1, tsct-2, unc-33, unc-34, unc-40, unc-44, unc-70, unc-71, unc-73, unc-84, vab-1, vps-50, W03G11.4, W07E11.1, wnk-1, xrn-1, Y32H12A.8, Y39G10AR.11, Y50D7A.8, Y75B8A.6, Y79H2A.3, zag-1, zfp-1, zoo-1
